# vitamin E metabolic process (GO:0042360)

Organism: Mus musculus
Source: miEAA, GO Annotations indirect mature

microRNAs (1):
mmu-miR-875-3p
